Gene set: PMC5365211-mmc2.xlsx-Table 2-Up-regulated OB Induced Genes 2FC P 0 01
Species: Homo sapiens
Database: Enrichr library Rummagene signatures
Study: PMC5365211
Set type: gene sets mined from supplementary tables of open-access papers
Resource: https://rummagene.com/

Labelled up (287):
CDH13, COL8A1, MSMO1, ARHGEF28, SEMA3E, OLR1, RCL1, SLC35E1, NEXN, NECTIN3, CCBE1, STC2, ELN, CD59, HSPB7, PRDM1, RILPL2, NFKBIZ, XRCC2, DHRS7B, PTPRG, PTK2, SUSD2, RAB31, TMEM17,
SC5D, MCOLN1, ACTG2, REEP3, MFSD11, GJC1, GADD45B, N4BP2, GNL3L, SLC39A8, FST, FKBP14, LYN, ST3GAL1, ZNF394, JAG1, ALPG, RHOB, EID2B, MX1, ZBTB43, TFPI, SBF2, PALLD, KCNT2,
MINDY1, ZNF266, NTN4, SLC16A12, GRIPAP1, PRKD1, MGLL, RIGI, YPEL2, DUSP19, SVEP1, DDAH1, FMC1, ZNF652, RABGAP1, SLC7A6, ZC3H12A, WASF3, CMKLR2, AKIRIN1, CDC14C, CDC14B, S100A3, TNIP1, SP110,
PAPPA, SLC2A6, H2AJ, MSLN, ZMAT3, CHRNA5, ATP1B1, CRIM1, RNF115, CAMK2N1, SWAP70, POFUT1, ALPP, KCTD20, LAYN, CCDC107, GABARAPL1, FAM177A1, RAB11FIP1, ZNF561, GADD45A, RAB3IP, MX2, SPTLC1, TNFAIP3,
PGGHG, XPNPEP3, PLXNB1, PLEKHA1, TRIM13, MBD4, CHST7, ZNF219, INTU, GPR176, BBX, WSB1, ADAMTS5, INSIG2, WBP2, TCEAL3, HAPLN3, LRRFIP1, BCL2L1, CHPF, CRISPLD2, KCTD13, CUEDC1, SERPING1, JPH2,
PORCN, HAUS2, CACNA1B, CYTH3, PDCD7, SHROOM3, ARL16, YIF1B, CFH, MARCHF2, OSBPL5, FMO3, GNRH1, NSDHL, FBLN5, ADM, SIRPA, STAT4, STC1, BACE2, AGO2, TGFB3, OSTM1, IFNGR1, TMEM205,
METTL21A, LEPR, GRAMD2B, IGFBP3, TGFB2, WWC1, ZNF462, HSPB2, SLC39A14, HYPK, EPSTI1, NUBPL, ABCA9, SOCS1, CHSY3, PNPT1, LDLR, OXTR, LIMS2, ALDH16A1, BIRC3, FMC1-LUC7L2, PLAAT3, GABARAPL3, NOTCH3,
SAA2, UST, DENND2A, SAA1, B3GNT2, TOB1, DDX51, FADS2, ITGB2, CEBPB, FPR1, ORC6, DCBLD1, FMO4, SCRN1, ROCK2, SORT1, NUAK1, DTWD2, ALPI, ARSK, HNRNPU, MARCHF3, USP49, CREB1,
AGTRAP, ST7, RAVER2, TDP1, PIGV, DAPP1, IFI44L, CD82, TGIF1, PHACTR2, C1QTNF5, SHROOM4, HACD2, ZNF562, MSC, SLC22A4, APOOL, PODN, DSTN, RAF1, OAS2, CFAP74, ERRFI1, FBN2, EDN1,
SLMAP, TP53I11, ZNF786, SLC20A2, SLC31A2, ISG15, ABTB1, LMOD3, ITGA5, CITED4, FKTN, DNAJB4, MYL9, PTS, TCAF1, SNAPC1, IL10, SLC38A6, KCTD9, TSC22D3, FUT4, LEPROT, CCN1, TDRD1, LHFPL6,
IL18, MFRP, TCEAL5, TNS3, HNMT, FSTL3, MSH3, THBS1, SLC9A8, CHIC2, ADHFE1, CNNM3, ARMC8, HTRA1, CNN1, FAM43A, KLF6, DAPK1, DMC1, CABIN1, SHCBP1, CRYAB, HMGCS1, PON2, MAGT1,
AKR1D1, ARSJ, XTBD1, SPATA18, BLZF1, CFLAR, DRAM1, PNPLA2, HACD4, NEDD9, PKD2, ACYP2
